Organism: Mus musculus
Source: Mouse Genome Informatics, Mammalian Phenotype annotations of single-gene genotypes

Genes whose perturbation gives this phenotype (10):
- Bcl2 (B cell leukemia/lymphoma 2): Bcl2<tm1Dlo>/Bcl2<tm1Dlo> PMID:19651893
- Braf (B-Raf proto-oncogene, serine/threonine kinase): Braf<tm1Bbd>/Braf<+> PMID:21383153
- Ets1 (Ets proto-oncogene 1, transcription factor): Ets1<tm1.1Dds>/Ets1<tm1.1Dds> PMID:17339335; Ets1<tm1.1Dds>/Ets1<+> PMID:17339335
- Nfe2l2 (nuclear factor, erythroid derived 2, like 2): Nfe2l2<tm1Ywk>/Nfe2l2<tm1Ywk> PMID:15210949
- Nfkb2 (nuclear factor of kappa light polypeptide gene enhancer in B cells 2, p49/p100): Nfkb2<tm2Brv>/Nfkb2<tm2Brv> PMID:9432976
- Polb (polymerase (DNA directed), beta): Polb<tm1.1Jbsw>/Polb<tm1.1Jbsw> PMID:22493258
- Slc40a1 (solute carrier family 40 (iron-regulated transporter), member 1): Slc40a1<Pcm>/Slc40a1<Pcm> PMID:15342464; Slc40a1<Pcm>/Slc40a1<+> PMID:15342464
- Tlx1 (T cell leukemia, homeobox 1): Tlx1<tm1Thr>/Tlx1<tm1Thr> PMID:7555717
- Usp4 (ubiquitin specific peptidase 4): Usp4<tm1Xilu>/Usp4<tm1Xilu> PMID:21522127
- Wt1 (WT1 transcription factor): Wt1<tm1Jae>/Wt1<tm1Jae> PMID:10469569

Phenotype: increased splenocyte apoptosis
increase in the number of spleen cells undergoing programmed cell death
Identifier: MP:0009322
Synonyms: increased spleen cell apoptosis
Parent terms: is a increased apoptosis; is a abnormal splenocyte apoptosis
